Organism: Homo sapiens
Source: Rat Genome Database disease ontology annotations
Evidence codes: HEP high-throughput expression pattern; IAGP association of genotype and phenotype; IEP expression pattern; IMP mutant phenotype

Genes annotated directly (9):
- ATRX (ATRX chromatin remodeler): IAGP from ClinVar
- BRCA2 (BRCA2 DNA repair associated): IAGP from ClinVar PMID:15145354; IAGP from ClinVar PMID:31911673
- CUX1 (cut like homeobox 1): exacerbates, HEP PMID:32707646
- DAXX (death domain associated protein): IAGP from ClinVar | disease progression, IAGP PMID:29212165
- MEN1 (menin 1): IAGP from ClinVar
- MGMT (O-6-methylguanine-DNA methyltransferase): IAGP PMID:14501508
- MTOR (mechanistic target of rapamycin kinase): IAGP from ClinVar
- PALB2 (partner and localizer of BRCA2): IAGP from ClinVar PMID:17200668
- PGF (placental growth factor): disease progression, IEP PMID:23463017 | treatment, IMP PMID:26861455

Further genes annotated to more specific terms (7):
- IFNA1 (interferon alpha 1)
- SLC2A2 (solute carrier family 2 member 2)
- IGF1R (insulin like growth factor 1 receptor)
- BTC (betacellulin)
- MET (MET proto-oncogene, receptor tyrosine kinase)
- SSTR4 (somatostatin receptor 4)
- SST (somatostatin)

Disease: pancreatic endocrine carcinoma
An islet cell tumor that has material basis in epithelial cells.
Identifier: DOID:1798
Synonyms: carcinoma of endocrine pancreas; islet cell carcinoma; islet cell carcinomas; Islet Cell Tumor, Malignant; malignant neoplasm of islets of Langerhans; pancreatic neuroendocrine carcinoma
Parent terms: is a pancreatic cancer; is a islet cell tumor; is a adenocarcinoma
Child terms with annotated genes: vipoma (3); gastrinoma (5); Glucagonoma (4)
